CTBP2 (C-terminal binding protein 2)
Homo sapiens, TransmiR v3, ChIP-seq

Level 1: binding at a predicted promoter (265):
hsa-let-7a-1 hsa-let-7c hsa-let-7d hsa-let-7f-1 hsa-mir-101-1 hsa-mir-10392 hsa-mir-10396a hsa-mir-10397 hsa-mir-10399 hsa-mir-103a-2 hsa-mir-10401 hsa-mir-10a hsa-mir-1180 hsa-mir-1184-1 hsa-mir-1184-2 hsa-mir-1184-3 hsa-mir-12119 hsa-mir-12122 hsa-mir-12128 hsa-mir-12130 hsa-mir-12136 hsa-mir-1225 hsa-mir-1229 hsa-mir-124-2 hsa-mir-1249
hsa-mir-125b-2 hsa-mir-126 hsa-mir-1271 hsa-mir-1273h hsa-mir-1284 hsa-mir-129-2 hsa-mir-1296 hsa-mir-1302-10 hsa-mir-1302-2 hsa-mir-1302-3 hsa-mir-1302-9 hsa-mir-130a hsa-mir-132 hsa-mir-137 hsa-mir-141 hsa-mir-150 hsa-mir-151a hsa-mir-1538 hsa-mir-15b hsa-mir-16-2 hsa-mir-181a-2 hsa-mir-181b-2 hsa-mir-191 hsa-mir-197 hsa-mir-1976
hsa-mir-200c hsa-mir-203b hsa-mir-204 hsa-mir-21 hsa-mir-212 hsa-mir-2355 hsa-mir-23b hsa-mir-24-1 hsa-mir-2682 hsa-mir-27b hsa-mir-2861 hsa-mir-29b-2 hsa-mir-29c hsa-mir-30c-1 hsa-mir-30e hsa-mir-3132 hsa-mir-3135a hsa-mir-3139 hsa-mir-3150b hsa-mir-3155a hsa-mir-3155b hsa-mir-3158-2 hsa-mir-3159 hsa-mir-3174 hsa-mir-3180-1
hsa-mir-3180-2 hsa-mir-3180-3 hsa-mir-3180-5 hsa-mir-3183 hsa-mir-3188 hsa-mir-3190 hsa-mir-3198-1 hsa-mir-3199-1 hsa-mir-3202-2 hsa-mir-320b-1 hsa-mir-320e hsa-mir-326 hsa-mir-330 hsa-mir-339 hsa-mir-3605 hsa-mir-3648-1 hsa-mir-3648-2 hsa-mir-3649 hsa-mir-3657 hsa-mir-3660 hsa-mir-3661 hsa-mir-3671 hsa-mir-3686 hsa-mir-3688-2 hsa-mir-3714
hsa-mir-378d-2 hsa-mir-3908 hsa-mir-3921 hsa-mir-3941 hsa-mir-3945 hsa-mir-3960 hsa-mir-425 hsa-mir-4256 hsa-mir-4260 hsa-mir-4281 hsa-mir-4304 hsa-mir-4306 hsa-mir-4308 hsa-mir-4310 hsa-mir-4418 hsa-mir-4420 hsa-mir-4422 hsa-mir-4425 hsa-mir-4429 hsa-mir-4437 hsa-mir-4439 hsa-mir-4442 hsa-mir-4444-1 hsa-mir-4452 hsa-mir-4457
hsa-mir-4489 hsa-mir-4492 hsa-mir-4496 hsa-mir-4499 hsa-mir-4505 hsa-mir-4508 hsa-mir-4511 hsa-mir-4513 hsa-mir-4514 hsa-mir-4517 hsa-mir-4520-2 hsa-mir-4530 hsa-mir-4536-1 hsa-mir-4536-2 hsa-mir-4632 hsa-mir-4633 hsa-mir-4638 hsa-mir-4648 hsa-mir-4655 hsa-mir-4669 hsa-mir-4672 hsa-mir-4674 hsa-mir-4676 hsa-mir-4678 hsa-mir-4680
hsa-mir-4688 hsa-mir-4690 hsa-mir-4710 hsa-mir-4712 hsa-mir-4716 hsa-mir-4728 hsa-mir-4733 hsa-mir-4736 hsa-mir-4737 hsa-mir-4738 hsa-mir-4747 hsa-mir-4752 hsa-mir-4753 hsa-mir-4755 hsa-mir-4772 hsa-mir-4775 hsa-mir-4784 hsa-mir-4796 hsa-mir-4999 hsa-mir-5092 hsa-mir-5093 hsa-mir-5194 hsa-mir-548ac hsa-mir-548f-3 hsa-mir-548o
hsa-mir-548s hsa-mir-548t hsa-mir-548z hsa-mir-550a-3 hsa-mir-550b-2 hsa-mir-551a hsa-mir-555 hsa-mir-5571 hsa-mir-5584 hsa-mir-563 hsa-mir-568 hsa-mir-5690 hsa-mir-5692c-2 hsa-mir-5693 hsa-mir-5696 hsa-mir-5698 hsa-mir-5703 hsa-mir-5787 hsa-mir-582 hsa-mir-584 hsa-mir-586 hsa-mir-604 hsa-mir-606 hsa-mir-6077 hsa-mir-6080
hsa-mir-6081 hsa-mir-6089-1 hsa-mir-6090 hsa-mir-6129 hsa-mir-616 hsa-mir-623 hsa-mir-624 hsa-mir-626 hsa-mir-650 hsa-mir-6505 hsa-mir-6508 hsa-mir-6511a-2 hsa-mir-6511b-1 hsa-mir-6513 hsa-mir-6515 hsa-mir-6516 hsa-mir-6529 hsa-mir-658 hsa-mir-661 hsa-mir-663a hsa-mir-670 hsa-mir-6717 hsa-mir-6720 hsa-mir-6722 hsa-mir-6724-1
hsa-mir-6724-2 hsa-mir-6724-3 hsa-mir-6730 hsa-mir-6731 hsa-mir-6736 hsa-mir-6740 hsa-mir-6754 hsa-mir-6761 hsa-mir-6770-2 hsa-mir-6782 hsa-mir-6787 hsa-mir-6796 hsa-mir-6821 hsa-mir-6829 hsa-mir-6832 hsa-mir-6858 hsa-mir-6859-2 hsa-mir-6859-4 hsa-mir-6863 hsa-mir-6875 hsa-mir-6876 hsa-mir-6880 hsa-mir-6889 hsa-mir-6892 hsa-mir-7-1
hsa-mir-7-3 hsa-mir-7112 hsa-mir-759 hsa-mir-760 hsa-mir-7706 hsa-mir-7845 hsa-mir-7846 hsa-mir-8055 hsa-mir-8076 hsa-mir-8085 hsa-mir-92b hsa-mir-933 hsa-mir-938 hsa-mir-9902-2 hsa-mir-99a

Level 2: binding at a promoter supported by high-throughput data (264):
hsa-let-7g, hsa-let-7i, hsa-mir-101-2, hsa-mir-107, hsa-mir-1178, hsa-mir-1183, hsa-mir-1200, hsa-mir-1226, hsa-mir-1236, hsa-mir-1238, hsa-mir-1248, hsa-mir-1255b-2, hsa-mir-1278, hsa-mir-128-1, hsa-mir-1288, hsa-mir-1293, hsa-mir-1302-11, hsa-mir-1302-4, hsa-mir-1303, hsa-mir-1306, hsa-mir-1307, hsa-mir-1322, hsa-mir-1343, hsa-mir-140, hsa-mir-142,
hsa-mir-146a, hsa-mir-147b, hsa-mir-1539, hsa-mir-186, hsa-mir-1909, hsa-mir-1914, hsa-mir-193a, hsa-mir-199b, hsa-mir-203a, hsa-mir-2110, hsa-mir-218-1, hsa-mir-2277, hsa-mir-2278, hsa-mir-23a, hsa-mir-24-2, hsa-mir-27a, hsa-mir-28, hsa-mir-2909, hsa-mir-301a, hsa-mir-3064, hsa-mir-30b, hsa-mir-30d, hsa-mir-3115, hsa-mir-3121, hsa-mir-3122,
hsa-mir-3127, hsa-mir-3130-2, hsa-mir-3134, hsa-mir-3140, hsa-mir-3142, hsa-mir-3146, hsa-mir-3150a, hsa-mir-3153, hsa-mir-3154, hsa-mir-3157, hsa-mir-3160-1, hsa-mir-3165, hsa-mir-3177, hsa-mir-3179-1, hsa-mir-3179-4, hsa-mir-3191, hsa-mir-3192, hsa-mir-3199-2, hsa-mir-320a, hsa-mir-33a, hsa-mir-3607, hsa-mir-3611, hsa-mir-3614, hsa-mir-3618, hsa-mir-3651,
hsa-mir-3653, hsa-mir-3654, hsa-mir-3656, hsa-mir-365b, hsa-mir-3662, hsa-mir-3667, hsa-mir-3679, hsa-mir-3680-1, hsa-mir-3684, hsa-mir-378e, hsa-mir-3917, hsa-mir-3926-1, hsa-mir-3942, hsa-mir-4263, hsa-mir-4315-1, hsa-mir-4315-2, hsa-mir-4326, hsa-mir-4434, hsa-mir-4435-1, hsa-mir-4435-2, hsa-mir-4438, hsa-mir-4447, hsa-mir-4448, hsa-mir-4449, hsa-mir-4453,
hsa-mir-4459, hsa-mir-4461, hsa-mir-4467, hsa-mir-4470, hsa-mir-4480, hsa-mir-4482, hsa-mir-4485, hsa-mir-4500, hsa-mir-4504, hsa-mir-4506, hsa-mir-4512, hsa-mir-4515, hsa-mir-4518, hsa-mir-4523, hsa-mir-454, hsa-mir-4639, hsa-mir-4642, hsa-mir-4644, hsa-mir-4651, hsa-mir-4653, hsa-mir-4657, hsa-mir-4659a, hsa-mir-4667, hsa-mir-4673, hsa-mir-4677,
hsa-mir-4706, hsa-mir-4707, hsa-mir-4709, hsa-mir-4720, hsa-mir-4723, hsa-mir-4724, hsa-mir-4725, hsa-mir-4730, hsa-mir-4741, hsa-mir-4742, hsa-mir-4762, hsa-mir-4765, hsa-mir-4769, hsa-mir-4774, hsa-mir-4777, hsa-mir-4779, hsa-mir-4781, hsa-mir-4782, hsa-mir-4795, hsa-mir-4797, hsa-mir-4799, hsa-mir-4804, hsa-mir-499a, hsa-mir-5000, hsa-mir-5001,
hsa-mir-5006, hsa-mir-5009, hsa-mir-5047, hsa-mir-5089, hsa-mir-5090, hsa-mir-5091, hsa-mir-5094, hsa-mir-5096, hsa-mir-5187, hsa-mir-544b, hsa-mir-548aa-2, hsa-mir-548aq, hsa-mir-548aw, hsa-mir-548c, hsa-mir-548d-1, hsa-mir-548e, hsa-mir-548k, hsa-mir-548n, hsa-mir-548o-2, hsa-mir-550a-1, hsa-mir-550a-2, hsa-mir-551b, hsa-mir-553, hsa-mir-558, hsa-mir-5581,
hsa-mir-5585, hsa-mir-5586, hsa-mir-5588, hsa-mir-5687, hsa-mir-5692b, hsa-mir-5706, hsa-mir-576, hsa-mir-581, hsa-mir-583, hsa-mir-588, hsa-mir-593, hsa-mir-597, hsa-mir-600, hsa-mir-607, hsa-mir-612, hsa-mir-6125, hsa-mir-613, hsa-mir-6165, hsa-mir-625, hsa-mir-628, hsa-mir-630, hsa-mir-632, hsa-mir-634, hsa-mir-636, hsa-mir-647,
hsa-mir-6511a-1, hsa-mir-6512, hsa-mir-6514, hsa-mir-659, hsa-mir-664a, hsa-mir-6732, hsa-mir-6733, hsa-mir-6735, hsa-mir-6739, hsa-mir-6741, hsa-mir-6742, hsa-mir-6755, hsa-mir-6758, hsa-mir-6766, hsa-mir-6770-1, hsa-mir-6770-3, hsa-mir-6771, hsa-mir-6775, hsa-mir-6776, hsa-mir-6780a, hsa-mir-6780b, hsa-mir-6781, hsa-mir-6790, hsa-mir-6797, hsa-mir-6812,
hsa-mir-6819, hsa-mir-6825, hsa-mir-6826, hsa-mir-6831, hsa-mir-6836, hsa-mir-6839, hsa-mir-6840, hsa-mir-6842, hsa-mir-6843, hsa-mir-6844, hsa-mir-6847, hsa-mir-6852, hsa-mir-6853, hsa-mir-6854, hsa-mir-6856, hsa-mir-6859-1, hsa-mir-6859-3, hsa-mir-6862-1, hsa-mir-6862-2, hsa-mir-6864, hsa-mir-6865, hsa-mir-6866, hsa-mir-6869, hsa-mir-6879, hsa-mir-6882,
hsa-mir-6885, hsa-mir-7109, hsa-mir-7110, hsa-mir-7152, hsa-mir-765, hsa-mir-7703, hsa-mir-7705, hsa-mir-7848, hsa-mir-7851, hsa-mir-7976, hsa-mir-8064, hsa-mir-8072, hsa-mir-922, hsa-mir-943
